# Colon Colo-205 BTO:0000179 P001892

Organism: Homo sapiens
Source: Enrichr library ProteomicsDB 2020
Set type: proteins with high abundance in a cell line or tissue by mass spectrometry
Resource: https://www.proteomicsdb.org/

Genes (306):
MED18, WFS1, SERPINB1, ATP5MG, RAN, FAM162A, BRI3BP, ARHGEF10L, RAB10, ZBTB2, AKR7A3, CBFA2T2, HSD17B4, ALDH3A1, ITGB8, NEFM, ITPA, LSM3, ANKRD22, MGST1, GIPC2, IRAG1, KRT19, BCL2L15, NEB,
TBPL1, STK11, ECHS1, TMCO1, GALNT3, STARD13, LYST, CSTB, R3HDM1, CKMT1B, GALNT5, SDC1, AACS, POP1, BROX, S100P, STK39, MPC1, ADAT1, DSTN, AKR1C2, VPS35, ALG5, MPST, TMED7,
LMTK2, PPP1R1B, CYP27A1, TMED9, RAB39A, KDELR2, CRYL1, APRT, PLXNA2, PYCARD, COXFA4L3, AGMAT, GSTK1, EIF1, SFT2D3, RASA1, COX6C, LRRC1, MIPEP, HMGB1, LARP6, TTC39B, TSPAN8, RAB7A, CBFB,
AP1S1, GLB1L2, YWHAZ, TMED10, ACOX1, KDM6A, FAAP100, CASZ1, ACADVL, OCIAD2, TM9SF3, PCBP1, KDELR3, ACYP1, HSD17B2, FOXP4, ACSL5, DAD1, PLXND1, ARF1, UBE2K, PCLO, ACY3, LAMTOR3, MGST3,
GMDS, TOMM70, PCK1, LATS1, TUBB4B, SCYL3, LPCAT1, CHMP4B, ANP32A, S100A11, S100A10, GLRX, TNS4, CHN1, S100A4, NDRG2, CSPP1, KRT6B, SAP30L, ULK1, HMGCS2, TBX3, GLO1, ALDH1A1, UGT8,
TBCA, CD68, ITGA6, KRT18, ECH1, GFPT1, TNRC6C, HTATIP2, HSP90B1, CHMP2B, MUC13, NEK6, CMC1, CMPK1, CLDN3, CLEC11A, RPN1, KRTCAP2, DIP2C, FERMT1, CCDC127, ACP1, UFC1, LIN7C, UTS2,
SCP2, COX5A, SYNJ2BP, UCHL3, ANXA3, PDCD6, SLC52A2, ETFB, ZDHHC17, AGR2, ASPDH, SENP6, COG2, HDHD3, SYNGR2, GALK2, PDZD11, REST, EVI5, BCOR, CANX, DNAJC3, POLI, DOLK, GTF2IRD1,
ARHGAP26, CLDN4, RFK, VIL1, H6PD, ARMC7, CAMKMT, CST3, PCNA, ARHGAP39, RGL2, MYH14, SLC41A3, TDRD3, ANXA2, ALG13, TBC1D8B, PTGR1, TPPP3, SDCBP2, AHDC1, PFKFB2, ESD, LGALS4, GPA33,
HEXB, VDAC1, LIMCH1, CLYBL, TXNDC17, SLC1A5, HGD, ALG12, SRPRB, SMG6, LAMA1, UBL3, USP40, FCER1G, NTPCR, GSTP1, TMEM62, PSME2, SYNE1, MAPRE1, ATP11A, LGALS3BP, ETFA, KLK6, REEP6,
GSKIP, ACBD7, MYO1A, CAPN5, DBI, C14orf119, TTC21B, CD3D, TFRC, SORBS1, TPI1, PXMP2, TNRC18, LRRC57, MANF, HIGD2A, ATIC, TPCN1, C9orf43, TST, EPC1, PCBD1, TTC31, ABCC3, TRAPPC6A,
XIRP2, PARK7, PHF12, TTLL12, LCN2, CLIC1, GPR180, TMED3, SREBF2, SRXN1, BKGD, ANXA4, TRERF1, BARD1, BSPRY, GPX2, PLS1, NQO1, TXN, HSPA12A, PDIA4, SAR1B, BRWD1, DOLPP1, GCLC,
PDIA3, CHURC1, DNAJC15, GLCE, NDEL1, TCEA3, PKM, MTPN, PHF21A, ITGB4, CCDC33, SNX14, UGT1A6, AKR1C3, PXMP4, AKR1D1, TSN, ANP32B, PCBD2, GSTT1, FABP1, TSC22D1, SIK2, SORD, COG3,
FAM3A, MGST2, KRT79, FBXO11, SLC27A2, SLC35A2
